Organism: Homo sapiens
Source: Enrichr library Rummagene signatures
Set type: gene sets mined from supplementary tables of open-access papers
Resource: https://rummagene.com/

Labelled down (82):
- AGR3 (anterior gradient 3, protein disulphide isomerase family member)
- AGTR1 (angiotensin II receptor type 1)
- ADH1B (alcohol dehydrogenase 1B (class I), beta polypeptide)
- LIFR (LIF receptor subunit alpha)
- SLC4A4 (solute carrier family 4 member 4)
- GLT8D2 (glycosyltransferase 8 domain containing 2)
- AOX1 (aldehyde oxidase 1)
- LRP1B (LDL receptor related protein 1B)
- BEX1 (brain expressed X-linked 1)
- SLC25A15 (solute carrier family 25 member 15)
- PWWP3B (PWWP domain containing 3B)
- PLA2R1 (phospholipase A2 receptor 1)
- ZFPM2 (zinc finger protein, FOG family member 2)
- SH3GL2 (SH3 domain containing GRB2 like 2, endophilin A1)
- MPPED2 (metallophosphoesterase domain containing 2)
- OTOS (otospiralin)
- KIT (KIT proto-oncogene, receptor tyrosine kinase)
- SEMA3D (semaphorin 3D)
- GJB6 (gap junction protein beta 6)
- TPO (thyroid peroxidase)
- MT1X (metallothionein 1X)
- GLDC (glycine decarboxylase)
- TSPAN8 (tetraspanin 8)
- ELMO1 (engulfment and cell motility 1)
- MT2A (metallothionein 2A)
- HGD (homogentisate 1,2-dioxygenase)
- DIO1 (iodothyronine deiodinase 1)
- GHR (growth hormone receptor)
- FABP4 (fatty acid binding protein 4)
- COL23A1 (collagen type XXIII alpha 1 chain)
- BEX2 (brain expressed X-linked 2)
- RBM24 (RNA binding motif protein 24)
- FAM3B (FAM3 metabolism regulating signaling molecule B)
- RERGL (RERG like)
- DGKI (diacylglycerol kinase iota)
- RYR2 (ryanodine receptor 2)
- DLG2 (discs large MAGUK scaffold protein 2)
- CDH16 (cadherin 16)
- ANO5 (anoctamin 5)
- SERTM1 (serine rich and transmembrane domain containing 1)
- ADH1A (alcohol dehydrogenase 1A (class I), alpha polypeptide)
- UGT8 (UDP glycosyltransferase 8)
- ROR2 (ROR family WNT receptor 2)
- SCARA5 (scavenger receptor class A member 5)
- TBX22 (T-box transcription factor 22)
- PAPSS2 (3'-phosphoadenosine 5'-phosphosulfate synthase 2)
- SOSTDC1 (sclerostin domain containing 1)
- MAMDC2 (MAM domain containing 2)
- OGN (osteoglycin)
- CHRDL1 (chordin like 1)
- RASSF6 (Ras association domain family member 6)
- MMRN1 (multimerin 1)
- PROM1 (prominin 1)
- TDRD9 (tudor domain containing 9)
- SPX (spexin hormone)
- DPT (dermatopontin)
- CAPSL (calcyphosine like)
- CWH43 (cell wall biogenesis 43 C-terminal homolog)
- RASSF9 (Ras association domain family member 9)
- GDF10 (growth differentiation factor 10)
- TFCP2L1 (transcription factor CP2 like 1)
- ZNF536 (zinc finger protein 536)
- IGFBPL1 (insulin like growth factor binding protein like 1)
- RELN (reelin)
- RAG2 (recombination activating 2)
- IFTAP (intraflagellar transport associated protein)
- PKHD1L1 (PKHD1 like 1)
- IPCEF1 (interaction protein for cytohesin exchange factors 1)
- ANGPTL1 (angiopoietin like 1)
- FHL1 (four and a half LIM domains 1)
- FGF13 (fibroblast growth factor 13)
- GPM6A (glycoprotein M6A)
- DPP6 (dipeptidyl peptidase like 6)
- LYVE1 (lymphatic vessel endothelial hyaluronan receptor 1)
- SLC26A4 (solute carrier family 26 member 4)
- CNTN3 (contactin 3)
- TFF3 (trefoil factor 3)
- FIBIN (fin bud initiation factor homolog)
- ADH1C (alcohol dehydrogenase 1C (class I), gamma polypeptide)
- CA4 (carbonic anhydrase 4)
- SLC26A7 (solute carrier family 26 member 7)
- TNFRSF11B (TNF receptor superfamily member 11b)

Gene set: PMC7477402-jcav11p6122s8.xlsx-N Down FC 0 25 From GSE60542-GENE SYMBOL
Study: PMC7477402, GSE60542
